Organism: Schizosaccharomyces pombe
Source: PomBase single-locus phenotype annotations

Genes whose perturbation gives this phenotype (4):
- bub1 (protein kinase Bub1): cnp3C-bub1 (fusion_or_chimera, Overexpression, microscopy) PMID:22660415; bub1-deltaGLEBS (partial_amino_acid_deletion, Not assayed or wild type, microscopy) PMID:22660415; bub1delta (deletion, microscopy) PMID:22660415; 1 more
- bub3 (mitotic spindle checkpoint WD repeat protein Bub3): bub3delta (deletion, microscopy) PMID:22660415
- mph1 (dual-specificity protein kinase Mph1): mph1delta (deletion, microscopy) PMID:22660415
- spc7 (outer kinetochore KNL network protein, KNL-1 family member, blinkin, Spc7): spc7-12TA (amino_acid_mutation, Not assayed or wild type, microscopy) PMID:22660415; spc7-12E (amino_acid_mutation, Not assayed or wild type, microscopy) PMID:22660415

Phenotype: decreased response to mitotic spindle assembly checkpoint signaling
A cellular process phenotype in which a mitotic cell cycle arrest that normally occurs in response to the mitotic spindle assembly checkpoint is decreased. The mitotic spindle assembly checkpoint normally delays the metaphase/anaphase transition of a mitotic nuclear division until the spindle is correctly assembled and chromosomes are attached to the spindle. In a mutant, the checkpoint may fail to arrest or delay cell cycle progression under appropriate conditions, or the incidence or duration of arrest or delay may differ from wild type under any specified set of conditions.
Identifier: FYPO:0005780
Synonyms: decreased mitotic spindle assembly checkpoint during vegetative growth; decreased response to mitotic cell cycle spindle assembly checkpoint signaling; decreased spindle assembly checkpoint during mitotic cell cycle; reduced response to mitotic spindle assembly checkpoint signaling
Parent terms: is a abnormal mitotic spindle assembly checkpoint
